Organism: Saccharomyces cerevisiae S288C
Source: Gene Ontology annotations
Aspect: biological process
Evidence codes: IBA biological aspect of ancestor; IEA electronic annotation; IGI genetic interaction; IMP mutant phenotype

Genes annotated directly (7):
- AYR1 (acylglycerone-phosphate reductase): involved in, IGI with TGL4 PMID:24187129; IGI with TGL3 PMID:24187129; IGI with TGL5 PMID:24187129; IBA
- LPX1: involved in, IGI with TGL4 PMID:24187129; IGI with TGL3 PMID:24187129; IGI with TGL5 PMID:24187129; IBA
- TGL2: involved in, IMP PMID:19959834
- TGL3: involved in, IGI with TGL4 PMID:16267052; IMP PMID:16267052
- TGL4 (triacylglycerol lipase): involved in, IGI with TGL3 PMID:16267052; IMP PMID:16267052
- YJU3 (acylglycerol lipase): involved in, IEA
- YPR147C (bifunctional triacylglycerol lipase/ester hydrolase): involved in, IMP PMID:29491250

GO term: triglyceride catabolic process
The chemical reactions and pathways resulting in the breakdown of a triglyceride, any triester of glycerol.
Identifier: GO:0019433
Synonyms: triacylglycerol catabolic process; triacylglycerol catabolism; triglyceride breakdown; triglyceride catabolism; triglyceride degradation
Parent terms: is a triglyceride metabolic process; is a acylglycerol catabolic process
